negative regulation of coagulation
Homo sapiens, Gene Ontology annotations

Any process that stops, prevents, or reduces the frequency, rate or extent of coagulation.

Identifier: GO:0050819
Synonyms: down regulation of coagulation; down-regulation of coagulation; downregulation of coagulation; negative regulation of clotting
Parent terms: is a regulation of coagulation; is a negative regulation of multicellular organismal process
Regulates: negatively regulates coagulation
Child terms with annotated genes: negative regulation of blood coagulation (41)
Aspect: biological process
Evidence codes: IBA biological aspect of ancestor; IDA direct assay; IEA electronic annotation; IMP mutant phenotype

Genes annotated directly (7):
- ANXA5 (annexin A5): involved in, IEA
- HS3ST5 (heparan sulfate-glucosamine 3-sulfotransferase 5): involved in, IDA PMID:12138164
- MIR19B1 (microRNA 19b-1): involved in, IDA PMID:24998411
- PROC (protein C, inactivator of coagulation factors Va and VIIIa): involved in, IMP PMID:25651845
- PROCR (protein C receptor): involved in, IMP PMID:19696402; IBA
- PROS1 (protein S): involved in, IBA
- THBD (thrombomodulin): involved in, IEA

Further genes annotated to more specific terms (39):
- GP1BA (glycoprotein Ib platelet subunit alpha)
- F12 (coagulation factor XII)
- ALOX12 (arachidonate 12-lipoxygenase, 12S type)
- APOE (apolipoprotein E)
- PLAT (plasminogen activator, tissue type)
- F11 (coagulation factor XI)
- FGA (fibrinogen alpha chain)
- CEACAM1 (CEA cell adhesion molecule 1)
- EDN1 (endothelin 1)
- F2 (coagulation factor II, thrombin)
- PLG (plasminogen)
- CPB2 (carboxypeptidase B2)
- KNG1 (kininogen 1)
- VTN (vitronectin)
- TFPI (tissue factor pathway inhibitor)
- NOS3 (nitric oxide synthase 3)
- TMX1 (thioredoxin related transmembrane protein 1)
- PRKCD (protein kinase C delta)
- PLAU (plasminogen activator, urokinase)
- SERPINE2 (serpin family E member 2)
- PF4 (platelet factor 4)
- CD9 (CD9 molecule)
- FGB (fibrinogen beta chain)
- ADTRP (androgen dependent TFPI regulating protein)
- PDGFRA (platelet derived growth factor receptor alpha)
- APOH (apolipoprotein H)
- SERPINE1 (serpin family E member 1)
- PDGFB (platelet derived growth factor subunit B)
- SH2B3 (SH2B adaptor protein 3)
- PRKG1 (protein kinase cGMP-dependent 1)
- FGG (fibrinogen gamma chain)
- KRT1 (keratin 1)
- KLKB1 (kallikrein B1)
- C1QTNF1 (C1q and TNF related 1)
- ADAMTS18 (ADAM metallopeptidase with thrombospondin type 1 motif 18)
- PDGFA (platelet derived growth factor subunit A)
- TSPAN8 (tetraspanin 8)
- SERPINB2 (serpin family B member 2)
- SERPINF2 (serpin family F member 2)
